peripheral nervous system (part 1 of 4)
Mus musculus, Alliance of Genome Resources curated wild-type expression

Identifier: EMAPA:16665
Parent terms: part of nervous system
Child terms with annotated genes: spinal component of peripheral nervous system (3936); autonomic nervous system (930); peripheral nerve trunk (66); tail peripheral nervous system (75); enteric nervous system (314); peripheral nervous system ganglion (3883); peripheral nerve (288); femoral nerve (4); spinal ganglion or nerve (3805); somatic nervous system (2); peripheral nerve fiber (7)
Aspect: anatomical structure
Further genes annotated only to more specific terms: 2612

Genes expressed here (2038):
- 4933427D14Rik: (TS28, knock-in reporter) PMID:24194600
- 9130024F11Rik (RIKEN cDNA 9130024F11 gene): (TS22, RNA in situ) PMID:14681479
- A4galt: (TS28, knock-in reporter) PMID:24194600
- A930036K24Rik (RIKEN cDNA A930036K24 gene): (TS24, RNA in situ) PMID:15226823
- Aacs: (TS22, RNA in situ) PMID:14681479
- Aadac: (TS22, RNA in situ) PMID:14681479
- Aars1: (TS22, RNA in situ) PMID:14681479
- Aass: (TS22, RNA in situ) PMID:14681479
- Abat: (TS22, RNA in situ) PMID:14681479
- Abca1: (TS28, knock-in reporter) PMID:24194600
- Abca3: (TS28, knock-in reporter) PMID:24194600; (TS22, RNA in situ) PMID:14681479
- Abca7: (TS22, RNA in situ) PMID:14681479
- Abca8b: (TS22, RNA in situ) PMID:14681479
- Abcb8 (ATP-binding cassette, sub-family B member 8): (TS22, RNA in situ) PMID:14681479
- Abcb9: (TS22, RNA in situ) PMID:14681479
- Abcc1: (TS22, RNA in situ) PMID:14681479
- Abcc4 (ATP-binding cassette, sub-family C member 4): (TS22, RNA in situ) PMID:14681479
- Abcc5 (ATP-binding cassette, sub-family C member 5): (TS22, RNA in situ) PMID:14681479
- Abcd2: (TS22, RNA in situ) PMID:14681479
- Abcf2: (TS22, RNA in situ) PMID:14681479
- Abcg1: (TS22, RNA in situ) PMID:14681479
- Abcg2: (TS22, RNA in situ) PMID:14681479; (TS28, knock-in reporter) PMID:24194600
- Abcg4: (TS22, RNA in situ) PMID:14681479
- Abhd8: (TS28, knock-in reporter) PMID:24194600
- Abitram: (TS28, knock-in reporter) PMID:24194600
- Abt1: (TS22, RNA in situ) PMID:14681479
- Acaa1a: (TS22, RNA in situ) PMID:14681479
- Acaa2: (TS22, RNA in situ) PMID:14681479
- Acaca: (TS22, RNA in situ) PMID:14681479
- Acad8 (acyl-Coenzyme A dehydrogenase family, member 8): (TS22, RNA in situ) PMID:14681479
- Acad9: (TS22, RNA in situ) PMID:14681479
- Acadl: (TS22, RNA in situ) PMID:14681479
- Acadm: (TS28, knock-in reporter) PMID:24194600; (TS22, RNA in situ) PMID:14681479
- Acadsb: (TS22, RNA in situ) PMID:14681479
- Acadvl: (TS22, RNA in situ) PMID:14681479
- Acap1: (TS28, knock-in reporter) PMID:24194600
- Acat2: (TS28, knock-in reporter) PMID:24194600; (TS22, RNA in situ) PMID:14681479
- Ache: (TS22, RNA in situ) PMID:14681479
- Acly: (TS22, RNA in situ) PMID:14681479
- Aco1: (TS22, RNA in situ) PMID:14681479
- Aco2: (TS22, RNA in situ) PMID:14681479
- Acot2: (TS22, RNA in situ) PMID:14681479
- Acot4: (TS22, RNA in situ) PMID:14681479
- Acot7: (TS22, RNA in situ) PMID:14681479
- Acox1: (TS22, RNA in situ) PMID:14681479
- Acp1 (acid phosphatase 1, soluble): (TS22, RNA in situ) PMID:14681479
- Acp2: (TS22, RNA in situ) PMID:14681479
- Acsbg1: (TS22, RNA in situ) PMID:14681479
- Acsf2: (TS28, knock-in reporter) PMID:24194600
- Acsl1: (TS22, RNA in situ) PMID:14681479
- Acsl3: (TS22, RNA in situ) PMID:14681479
- Acsl4: (TS22, RNA in situ) PMID:14681479
- Acsl5: (TS22, RNA in situ) PMID:14681479
- Acsl6: (TS22, RNA in situ) PMID:14681479
- Acsm2: (TS28, knock-in reporter) PMID:24194600
- Acss1 (acyl-CoA synthetase short-chain family member 1): (TS22, RNA in situ) PMID:14681479
- Acss2: (TS22, RNA in situ) PMID:14681479
- Actc1: (TS22, RNA in situ) PMID:14681479
- Actr10: (TS22, RNA in situ) PMID:14681479
- Adam11 (a disintegrin and metallopeptidase domain 11): (TS28, knock-in reporter) PMID:24194600
- Adam23: (TS28, knock-in reporter) PMID:24194600
- Adamts1: (TS22, RNA in situ) PMID:14681479; (TS18, RNA in situ) PMID:12049787
- Adamtsl5: (TS28, knock-in reporter) PMID:24194600
- Adar: (TS28, knock-in reporter) PMID:24194600; (TS22, RNA in situ) PMID:14681479
- Adarb2: (TS22, RNA in situ) PMID:14681479
- Adat1: (TS22, RNA in situ) PMID:14681479
- Adck2: (TS28, knock-in reporter) PMID:24194600
- Adcy1: (TS22, RNA in situ) PMID:14681479; (TS28, knock-in reporter) PMID:24194600
- Adcy2: (TS22, RNA in situ) PMID:14681479
- Adcy3: (TS22, RNA in situ) PMID:14681479
- Adcy5: (TS22, RNA in situ) PMID:14681479
- Adcy8: (TS22, RNA in situ) PMID:14681479
- Adcy9: (TS22, RNA in situ) PMID:14681479
- Adh4: (TS22, RNA in situ) PMID:14681479
- Adh5: (TS22, RNA in situ) PMID:14681479; (TS28, knock-in reporter) PMID:24194600
- Adh7: (TS22, RNA in situ) PMID:14681479
- Adipor1: (TS28, knock-in reporter) PMID:24194600
- Adipor2 (adiponectin receptor 2): (TS28, knock-in reporter) PMID:24194600
- Adsl: (TS22, RNA in situ) PMID:14681479
- Adss2: (TS22, RNA in situ) PMID:14681479
- Aff3: (TS22, RNA in situ) PMID:14681479
- Aff4: (TS22, RNA in situ) PMID:14681479
- Afg2a: (TS28, knock-in reporter) PMID:24194600
- Agk: (TS22, RNA in situ) PMID:14681479
- Agpat1: (TS28, knock-in reporter) PMID:24194600
- Agpat3: (TS22, RNA in situ) PMID:14681479
- Agpat5: (TS22, RNA in situ) PMID:14681479
- Agps: (TS22, RNA in situ) PMID:14681479
- Ahcy: (TS22, RNA in situ) PMID:14681479
- Ahcyl1: (TS22, RNA in situ) PMID:14681479
- Ahcyl2: (TS22, RNA in situ) PMID:14681479
- Ahnak: (TS28, knock-in reporter) PMID:24194600
- AI593442: (TS22, RNA in situ) PMID:14681479
- AI606473: (TS22, RNA in situ) PMID:14681479
- AI837181: (TS28, knock-in reporter) PMID:24194600
- Aif1l: (TS28, knock-in reporter) PMID:24194600
- Ak1: (TS22, RNA in situ) PMID:14681479
- Ak3: (TS22, RNA in situ) PMID:14681479
- Ak4: (TS22, RNA in situ) PMID:14681479
- Ak5: (TS22, RNA in situ) PMID:14681479
- Akap11: (TS28, knock-in reporter) PMID:24194600
- Akap8: (TS22, RNA in situ) PMID:14681479
- Akr1a1 (aldo-keto reductase family 1, member A1): (TS22, RNA in situ) PMID:14681479
- Akr1b1: (TS22, RNA in situ) PMID:14681479
- Akr1b8: (TS22, RNA in situ) PMID:14681479
- Akr1d1: (TS22, RNA in situ) PMID:14681479
- Akt1: (TS21, immunohistochemistry) PMID:23462102
- Aldh1a2: (TS22, RNA in situ) PMID:14681479
- Aldh1a3: (TS22, RNA in situ) PMID:14681479; (TS28, knock-in reporter) PMID:24194600
- Aldh1l1: (TS22, RNA in situ) PMID:14681479
- Aldh3a2: (TS22, RNA in situ) PMID:14681479
- Aldh7a1: (TS22, RNA in situ) PMID:14681479
- Aldh9a1: (TS22, RNA in situ) PMID:14681479
- Aldoa: (TS28, knock-in reporter) PMID:24194600; (TS22, RNA in situ) PMID:14681479
- Aldoc: (TS22, RNA in situ) PMID:14681479
- Alg10: (TS22, RNA in situ) PMID:14681479
- Alg13: (TS22, RNA in situ) PMID:14681479
- Alg14: (TS28, knock-in reporter) PMID:24194600
- Alg2: (TS28, knock-in reporter) PMID:24194600; (TS22, RNA in situ) PMID:14681479
- Alg3: (TS22, RNA in situ) PMID:14681479
- Amd1 (S-adenosylmethionine decarboxylase 1): (TS22, RNA in situ) PMID:14681479
- Amd2: (TS22, RNA in situ) PMID:14681479
- Ampd3: (TS22, RNA in situ) PMID:14681479
- Amy1: (TS22, RNA in situ) PMID:14681479
- Anapc13: (TS28, knock-in reporter) PMID:24194600
- Angptl4: (TS28, knock-in reporter) PMID:24194600
- Ankib1: (TS28, knock-in reporter) PMID:24194600
- Anp32a (acidic nuclear phosphoprotein 32 family member A): (TS22, RNA in situ) PMID:14681479
- Ap1ar: (TS28, knock-in reporter) PMID:24194600
- Ap1g1: (TS28, knock-in reporter) PMID:24194600
- Ap2b1: (TS22, RNA in situ) PMID:14681479
- Ap2m1: (TS22, RNA in situ) PMID:14681479
- Ap3s2: (TS28, knock-in reporter) PMID:24194600
- Ap4e1: (TS28, knock-in reporter) PMID:24194600
- Apba2: (TS22, RNA in situ) PMID:14681479
- Apbb1: (TS22, RNA in situ) PMID:14681479
- Aph1a: (TS28, knock-in reporter) PMID:24194600
- Apoe: (TS22, RNA in situ) PMID:14681479
- App: (TS22, RNA in situ) PMID:14681479
- Aprt: (TS22, RNA in situ) PMID:14681479
- Aqp1: (TS28, knock-in reporter) PMID:24194600
- Arf1: (TS28, knock-in reporter) PMID:24194600
- Arf3: (TS22, RNA in situ) PMID:14681479
- Arg1: (TS22, RNA in situ) PMID:14681479
- Arg2: (TS22, RNA in situ) PMID:14681479
- Arhgap33: (TS28, knock-in reporter) PMID:24194600
- Arhgap5: (TS22, RNA in situ) PMID:14681479
- Arhgef10: (TS28, knock-in reporter) PMID:24194600
- Arhgef11: (TS28, knock-in reporter) PMID:24194600
- Arid1a: (TS22, RNA in situ) PMID:14681479
- Arid1b (AT-rich interaction domain 1B): (TS22, RNA in situ) PMID:14681479
- Arid3a: (TS28, knock-in reporter) PMID:24194600
- Arid5a (AT-rich interaction domain 5A): (TS22, RNA in situ) PMID:14681479
- Arl15: (TS28, knock-in reporter) PMID:24194600
- Arpc5l: (TS28, knock-in reporter) PMID:24194600
- Arrb2: (TS28, knock-in reporter) PMID:24194600
- Art1: (TS22, RNA in situ) PMID:14681479
- Asb8: (TS28, knock-in reporter) PMID:24194600
- Ascl1 (achaete-scute family bHLH transcription factor 1): (TS15, RNA in situ) PMID:9126297
- Ash2l: (TS28, knock-in reporter) PMID:24194600
- Asl: (TS22, RNA in situ) PMID:14681479
- Asns (asparagine synthetase): (TS22, RNA in situ) PMID:14681479
- Aspa: (TS22, RNA in situ) PMID:14681479
- Asrgl1 (asparaginase like 1): (TS22, RNA in situ) PMID:14681479
- Ass1: (TS22, RNA in situ) PMID:14681479
- Ate1: (TS15, knock-in reporter) PMID:12098698
- Atf2: (TS28, knock-in reporter) PMID:24194600
- Atf3 (activating transcription factor 3): (TS28, knock-in reporter) PMID:24194600
- Atf5: (TS22, RNA in situ) PMID:14681479
- Atf6b: (TS22, RNA in situ) PMID:14681479
- Atg13: (TS28, knock-in reporter) PMID:24194600
- Atg3 (autophagy related 3): (TS28, knock-in reporter) PMID:24194600
- Atic: (TS22, RNA in situ) PMID:14681479
- Atm: (TS22, RNA in situ) PMID:14681479
- Atn1: (TS28, knock-in reporter) PMID:24194600
- Atp1a1: (TS22, RNA in situ) PMID:14681479
- Atp1a2: (TS22, RNA in situ) PMID:14681479
- Atp1a3 (ATPase, Na+/K+ transporting, alpha 3 polypeptide): (TS22, RNA in situ) PMID:14681479; (TS28, knock-in reporter) PMID:24194600
- Atp1b1: (TS22, RNA in situ) PMID:14681479
- Atp1b3: (TS22, RNA in situ) PMID:14681479
- Atp2a2: (TS28, knock-in reporter) PMID:24194600
- Atp2b1: (TS22, RNA in situ) PMID:14681479
- Atp2b2: (TS22, RNA in situ) PMID:14681479
- Atp2b3: (TS22, RNA in situ) PMID:14681479
- Atp5f1a (ATP synthase F1 subunit alpha): (TS22, RNA in situ) PMID:14681479
- Atp5f1b (ATP synthase F1 subunit beta): (TS22, RNA in situ) PMID:14681479
- Atp5f1c: (TS22, RNA in situ) PMID:14681479
- Atp5f1d: (TS22, RNA in situ) PMID:14681479
- Atp5mc1: (TS22, RNA in situ) PMID:14681479
- Atp5mc3: (TS22, RNA in situ) PMID:14681479
- Atp5mf: (TS22, RNA in situ) PMID:14681479
- Atp5mg: (TS22, RNA in situ) PMID:14681479
- Atp5mk: (TS28, knock-in reporter) PMID:24194600
- Atp5pb (ATP synthase peripheral stalk-membrane subunit b): (TS22, RNA in situ) PMID:14681479
- Atp5pd: (TS22, RNA in situ) PMID:14681479
- Atp5pf: (TS22, RNA in situ) PMID:14681479
- Atp5po: (TS22, RNA in situ) PMID:14681479; (TS28, knock-in reporter) PMID:24194600
- Atp6ap1: (TS22, RNA in situ) PMID:14681479
- Atp6v0a1: (TS22, RNA in situ) PMID:14681479
- Atp6v0b: (TS22, RNA in situ) PMID:14681479
- Atp6v0c: (TS22, RNA in situ) PMID:14681479
- Atp6v0d1: (TS22, RNA in situ) PMID:14681479
- Atp6v0e2: (TS22, RNA in situ) PMID:14681479
- Atp6v1a: (TS22, RNA in situ) PMID:14681479
- Atp6v1b1: (TS22, RNA in situ) PMID:14681479
- Atp6v1b2: (TS22, RNA in situ) PMID:14681479
- Atp6v1c1: (TS22, RNA in situ) PMID:14681479
- Atp6v1d: (TS22, RNA in situ) PMID:14681479
- Atp6v1e1: (TS22, RNA in situ) PMID:14681479
- Atp6v1f: (TS22, RNA in situ) PMID:14681479
- Atp6v1g1: (TS22, RNA in situ) PMID:14681479
- Atp6v1g2: (TS22, RNA in situ) PMID:14681479
- Atp6v1h: (TS22, RNA in situ) PMID:14681479
- Atp7b: (TS22, RNA in situ) PMID:14681479
- Atp8a1: (TS22, RNA in situ) PMID:14681479; (TS28, RNA in situ) PMID:11015572
- Atrx (ATRX, chromatin remodeler): (TS22, RNA in situ) PMID:14681479
- Atxn7: (TS23, RNA in situ) PMID:21267068
- Aurkaip1 (aurora kinase A interacting protein 1): (TS22, RNA in situ) PMID:14681479
- Auts2: (TS22, RNA in situ) PMID:14681479
- Avp: (TS22, RNA in situ) PMID:14681479
- AW490107: (TS24, RNA in situ) PMID:15226823
- Axin2: (TS28, knock-in reporter) PMID:24194600
- B3galnt1: (TS22, RNA in situ) PMID:14681479
- B3gat2: (TS22, RNA in situ) PMID:14681479
- B3gat3: (TS22, RNA in situ) PMID:14681479
- B3gnt8: (TS22, RNA in situ) PMID:14681479
- B4galnt1: (TS22, RNA in situ) PMID:14681479
- B4galt2: (TS22, RNA in situ) PMID:14681479
- B4galt3: (TS22, RNA in situ) PMID:14681479
- B4galt5: (TS22, RNA in situ) PMID:14681479
- B4galt6: (TS22, RNA in situ) PMID:14681479
- B4gat1: (TS22, RNA in situ) PMID:14681479
- Bace2: (TS22, RNA in situ) PMID:14681479
- Bach1: (TS22, RNA in situ) PMID:14681479; (TS28, knock-in reporter) PMID:24194600
- Bag3: (TS28, knock-in reporter) PMID:24194600
- Bambi: (TS22, RNA in situ) PMID:14681479
- Bbox1: (TS28, knock-in reporter) PMID:24194600
- Bbs4: (TS28, knock-in reporter) PMID:24194600
- Bcat1: (TS22, RNA in situ) PMID:14681479
- Bcat2: (TS22, RNA in situ) PMID:14681479
- Bche: (TS22, RNA in situ) PMID:14681479
- Bckdhb: (TS22, RNA in situ) PMID:14681479
- Bcl3: (TS28, knock-in reporter) PMID:24194600
- Bcl7b: (TS28, knock-in reporter) PMID:24194600
- Bco1: (TS22, RNA in situ) PMID:14681479
- Bdh1: (TS22, RNA in situ) PMID:14681479
- Bdnf: (TS22, RNA in situ) PMID:14681479
- Bdp1: (TS22, RNA in situ) PMID:14681479
- Bhlhe22 (basic helix-loop-helix family, member e22): (TS22, RNA in situ) PMID:14681479
- Bhlhe40: (TS28, knock-in reporter) PMID:24194600
- Bicdl1: (TS28, knock-in reporter) PMID:24194600
- Bicral: (TS22, RNA in situ) PMID:14681479
- Bin1 (bridging integrator 1): (TS24, RNA in situ) PMID:15226823
- Birc5: (TS22, RNA in situ) PMID:14681479
- Bltp1: (TS28, knock-in reporter) PMID:24194600
- Bmi1: (TS22, RNA in situ) PMID:14681479
- Bmp4: (TS22, RNA in situ) PMID:14681479
- Bmpr1a: (TS22, RNA in situ) PMID:14681479
- Bnip3l: (TS22, RNA in situ) PMID:14681479
- Bola1: (TS28, knock-in reporter) PMID:24194600
- Borcs6: (TS28, knock-in reporter) PMID:24194600
- Brwd1: (TS22, RNA in situ) PMID:14681479
- Btbd3: (TS28, knock-in reporter) PMID:24194600
- Btf3: (TS22, RNA in situ) PMID:14681479
- Btf3l4: (TS22, RNA in situ) PMID:14681479
- Btg2: (TS28, knock-in reporter) PMID:24194600
- Btrc: (TS28, knock-in reporter) PMID:24194600
- C1galt1 (core 1 synthase, glycoprotein-N-acetylgalactosamine 3-beta-galactosyltransferase, 1): (TS22, RNA in situ) PMID:14681479
- C1qb: (TS28, knock-in reporter) PMID:24194600
- C1qtnf2: (TS28, knock-in reporter) PMID:24194600
- Ca1: (TS22, RNA in situ) PMID:14681479
- Ca10: (TS22, RNA in situ) PMID:14681479; (TS22, RNA in situ) PMID:17626619
- Ca11: (TS22, RNA in situ) PMID:14681479
- Ca12: (TS22, RNA in situ) PMID:14681479; (TS22, RNA in situ) PMID:17626619
- Ca15: (TS22, RNA in situ) PMID:14681479
- Ca2: (TS22, RNA in situ) PMID:14681479
- Ca3: (TS22, RNA in situ) PMID:14681479
- Cab39l: (TS28, knock-in reporter) PMID:24194600
- Cabp1: (TS28, knock-in reporter) PMID:24194600
- Cacna1b (calcium channel, voltage-dependent, N type, alpha 1B subunit): (TS28, knock-in reporter) PMID:24194600
- Cacna1c: (TS17, immunohistochemistry) PMID:15108317
- Calb1: (TS22, RNA in situ) PMID:14681479
- Calca: (TS28, immunohistochemistry) PMID:8891945
- Calcb: (TS22, RNA in situ) PMID:14681479
- Calm1: (TS22, RNA in situ) PMID:14681479
- Calm2: (TS22, RNA in situ) PMID:14681479
- Calm3 (calmodulin 3): (TS22, RNA in situ) PMID:14681479
- Camk1: (TS28, knock-in reporter) PMID:24194600
- Camk2g: (TS22, RNA in situ) PMID:14681479
- Cant1: (TS22, RNA in situ) PMID:14681479
- Carf: (TS28, knock-in reporter) PMID:24194600
- Carns1: (TS22, RNA in situ) PMID:14681479
- Cars1: (TS22, RNA in situ) PMID:14681479
- Cask: (TS22, RNA in situ) PMID:14681479
- Cast: (TS28, knock-in reporter) PMID:24194600
- Casz1: (TS28, knock-in reporter) PMID:24194600
- Cat: (TS22, RNA in situ) PMID:14681479
- Cbfb: (TS22, RNA in situ) PMID:14681479
- Cbr1: (TS22, RNA in situ) PMID:14681479
- Cbx1: (TS22, RNA in situ) PMID:14681479
- Cbx2: (TS28, knock-in reporter) PMID:24194600
- Cbx5: (TS22, RNA in situ) PMID:14681479
- Ccdc28a: (TS28, knock-in reporter) PMID:24194600
- Cck: (TS22, RNA in situ) PMID:14681479
- Ccl26 (C-C motif chemokine ligand 26): (TS28, knock-in reporter) PMID:24194600
- Ccna2: (TS22, RNA in situ) PMID:14681479
- Ccnd2 (cyclin D2): (TS22, RNA in situ) PMID:14681479
- Ccndbp1: (TS24, RNA in situ) PMID:17256742
- Ccnl2: (TS22, RNA in situ) PMID:14681479
- Ccnt2 (cyclin T2): (TS28, knock-in reporter) PMID:24194600
- Cd38: (TS22, RNA in situ) PMID:14681479
- Cd55: (TS28, knock-in reporter) PMID:24194600
- Cd81 (CD81 antigen): (TS22, RNA in situ) PMID:14681479
- Cda: (TS22, RNA in situ) PMID:14681479
- Cdc14a: (TS22, RNA in situ) PMID:14681479; (TS28, knock-in reporter) PMID:24194600
- Cdc34: (TS28, knock-in reporter) PMID:24194600
- Cdc42: (TS28, knock-in reporter) PMID:24194600
- Cdca7: (TS22, RNA in situ) PMID:14681479
- Cdh1 (cadherin 1): (TS22, RNA in situ) PMID:14681479
- Cdh10: (TS22, RNA in situ) PMID:14681479
- Cdh11: (TS22, RNA in situ) PMID:14681479
- Cdh13 (cadherin 13): (TS22, RNA in situ) PMID:14681479
- Cdh19: (TS22, RNA in situ) PMID:14681479
- Cdh2: (TS22, RNA in situ) PMID:14681479
- Cdh3: (TS22, RNA in situ) PMID:14681479
- Cdh4: (TS22, RNA in situ) PMID:14681479
- Cdh5: (TS22, RNA in situ) PMID:14681479
- Cdh6 (cadherin 6): (TS22, RNA in situ) PMID:14681479; (TS20, RNA in situ) PMID:11731238
- Cdh8: (TS22, RNA in situ) PMID:14681479
- Cdh9: (TS22, RNA in situ) PMID:14681479
- Cdipt (CDP-diacylglycerol--inositol 3-phosphatidyltransferase): (TS22, RNA in situ) PMID:14681479
- Cdk1: (TS22, RNA in situ) PMID:14681479
- Cdk14: (TS22, RNA in situ) PMID:14681479
- Cdk4 (cyclin dependent kinase 4): (TS22, RNA in situ) PMID:14681479
- Cdk5: (TS22, RNA in situ) PMID:14681479; (TS23, RNA in situ) PMID:8090221
- Cdk5r1: (TS22, RNA in situ) PMID:14681479
- Cdkn1a: (TS22, RNA in situ) PMID:14681479
- Cdkn1c: (TS22, RNA in situ) PMID:14681479
- Cdo1: (TS22, RNA in situ) PMID:14681479
- Cds1: (TS22, RNA in situ) PMID:14681479
- Cds2: (TS20, RNA in situ) PMID:9889000; (TS22, RNA in situ) PMID:14681479
- Celsr3: (TS17, RNA in situ) PMID:16487141; (TS15, RNA in situ) PMID:11677057; 1 more
- Cemip2: (TS22, RNA in situ) PMID:14681479
- Cep126 (centrosomal protein 126): (TS28, knock-in reporter) PMID:24194600
- Cep164 (centrosomal protein 164): (TS28, knock-in reporter) PMID:24194600
- Cept1: (TS22, RNA in situ) PMID:14681479
- Cer1: (TS22, RNA in situ) PMID:14681479
- Cerk: (TS22, RNA in situ) PMID:14681479
- Cers5: (TS28, knock-in reporter) PMID:24194600
- Cert1: (TS22, RNA in situ) PMID:14681479
- Ces2g: (TS22, RNA in situ) PMID:14681479
- Cfap410: (TS22, RNA in situ) PMID:14681479; (TS15, RNA in situ) PMID:12466855
- Chd2: (TS22, RNA in situ) PMID:14681479
- Chd4: (TS28, knock-in reporter) PMID:24194600
- Chdh: (TS22, RNA in situ) PMID:14681479
- Chic2: (TS28, knock-in reporter) PMID:24194600
- Chkb (choline kinase beta): (TS22, RNA in situ) PMID:14681479
- Chodl: (TS22, RNA in situ) PMID:14681479
- Chrd: (TS22, RNA in situ) PMID:14681479
- Chrm3: (TS22, RNA in situ) PMID:14681479
- Chrm4: (TS22, RNA in situ) PMID:14681479
- Chrna4: (TS22, RNA in situ) PMID:14681479
- Chrna7: (TS28, knock-in reporter) PMID:24194600
- Chrnb2: (TS28, knock-in reporter) PMID:24194600; (TS22, RNA in situ) PMID:14681479
- Chrnb4 (cholinergic receptor, nicotinic, beta polypeptide 4): (TS22, RNA in situ) PMID:14681479
- Chst1: (TS22, RNA in situ) PMID:14681479
- Chst15: (TS22, RNA in situ) PMID:14681479
- Chst2: (TS22, RNA in situ) PMID:14681479
- Chst4: (TS22, RNA in situ) PMID:14681479
- Chtf18: (TS28, knock-in reporter) PMID:24194600
- Cib1: (TS28, knock-in reporter) PMID:24194600
- Ckap4: (TS28, knock-in reporter) PMID:24194600
- Ckb: (TS22, RNA in situ) PMID:14681479
- Ckmt1: (TS22, RNA in situ) PMID:14681479
- Clcc1: (TS28, knock-in reporter) PMID:24194600
- Cldn12: (TS28, knock-in reporter) PMID:24194600
- Cldn19: (TS28, knock-in reporter) PMID:24194600
- Clmb: (TS24, RNA in situ) PMID:15226823
- Clock: (TS22, RNA in situ) PMID:14681479
- Clpx: (TS28, knock-in reporter) PMID:24194600
- Clu: (TS22, RNA in situ) PMID:14681479
- Clybl: (TS22, RNA in situ) PMID:14681479
- Cmas (cytidine monophospho-N-acetylneuraminic acid synthetase): (TS22, RNA in situ) PMID:14681479
- Cmpk1: (TS22, RNA in situ) PMID:14681479
- Cmpk2: (TS22, RNA in situ) PMID:14681479; (TS28, knock-in reporter) PMID:24194600
- Cmtr2: (TS28, knock-in reporter) PMID:24194600
- Cnbp: (TS28, knock-in reporter) PMID:24194600
- Cnih1: (TS22, RNA in situ) PMID:14681479
- Cnih2: (TS22, RNA in situ) PMID:14681479
- Cnih3 (cornichon family AMPA receptor auxiliary protein 3): (TS22, RNA in situ) PMID:14681479
- Cnot1: (TS22, RNA in situ) PMID:14681479
- Cnot6: (TS22, RNA in situ) PMID:14681479
- Cnp: (TS28, knock-in reporter) PMID:24194600
- Cnppd1: (TS28, knock-in reporter) PMID:24194600
- Cnr1: (TS22, RNA in situ) PMID:14681479
- Cntf: (TS22, RNA in situ) PMID:14681479
- Cntn1: (TS22, RNA in situ) PMID:14681479
- Cntn3: (TS22, RNA in situ) PMID:14681479
- Coasy: (TS22, RNA in situ) PMID:14681479
- Col18a1: (TS22, RNA in situ) PMID:14681479
- Col4a1: (TS22, RNA in situ) PMID:14681479
- Col6a1: (TS22, RNA in situ) PMID:14681479
- Commd9: (TS28, knock-in reporter) PMID:24194600
- Comt: (TS22, RNA in situ) PMID:14681479; (TS28, knock-in reporter) PMID:24194600
- Copg1: (TS22, RNA in situ) PMID:14681479
- Cops2: (TS22, RNA in situ) PMID:14681479
- Coq2: (TS28, knock-in reporter) PMID:24194600
- Coq8b: (TS28, knock-in reporter) PMID:24194600
- Cox10: (TS22, RNA in situ) PMID:14681479
- Cox4i1: (TS22, RNA in situ) PMID:14681479
- Cox4i2: (TS22, RNA in situ) PMID:14681479
- Cox5a: (TS22, RNA in situ) PMID:14681479
- Cox6a1: (TS22, RNA in situ) PMID:14681479
- Cox6b1: (TS22, RNA in situ) PMID:14681479
- Cox6c: (TS22, RNA in situ) PMID:14681479
- Cox7a2: (TS22, RNA in situ) PMID:14681479
- Cox7a2l: (TS22, RNA in situ) PMID:14681479
- Cox7b: (TS22, RNA in situ) PMID:14681479
- Cox7c: (TS22, RNA in situ) PMID:14681479; (TS28, knock-in reporter) PMID:24194600
- Cox8a (cytochrome c oxidase subunit 8A): (TS22, RNA in situ) PMID:14681479
- Coxfa4: (TS22, RNA in situ) PMID:14681479
- Cp: (TS28, knock-in reporter) PMID:24194600
- Cpd: (TS22, RNA in situ) PMID:14681479
- Cpe: (TS22, RNA in situ) PMID:14681479
- Cpt1a: (TS22, RNA in situ) PMID:14681479
- Cpt1c: (TS22, RNA in situ) PMID:14681479
- Cpt2: (TS22, RNA in situ) PMID:14681479
- Cpxm1: (TS22, RNA in situ) PMID:14681479
- Cpz (carboxypeptidase Z): (TS22, RNA in situ) PMID:14681479
- Cr1l: (TS28, knock-in reporter) PMID:24194600
- Crabp1: (TS22, RNA in situ) PMID:14681479
- Crat: (TS22, RNA in situ) PMID:14681479
- Crb1: (TS22, RNA in situ) PMID:14681479
- Crebzf: (TS22, RNA in situ) PMID:14681479
- Creld2 (cysteine-rich with EGF-like domains 2): (TS28, knock-in reporter) PMID:24194600
- Cript: (TS28, knock-in reporter) PMID:24194600
- Crls1: (TS22, RNA in situ) PMID:14681479
- Crtc2: (TS22, RNA in situ) PMID:14681479
- Cry2: (TS22, RNA in situ) PMID:14681479
- Cryzl1: (TS22, RNA in situ) PMID:14681479
- Cs: (TS22, RNA in situ) PMID:14681479
- Csgalnact1 (chondroitin sulfate N-acetylgalactosaminyltransferase 1): (TS22, RNA in situ) PMID:14681479
- Csl: (TS22, RNA in situ) PMID:14681479
- Csnk1e: (TS22, RNA in situ) PMID:14681479
- Csnk2a1: (TS22, RNA in situ) PMID:14681479
- Csnk2a2: (TS22, RNA in situ) PMID:14681479
- Csrp1: (TS22, RNA in situ) PMID:14681479
- Ctcfl: (TS22, RNA in situ) PMID:14681479
- Ctdsp1: (TS28, knock-in reporter) PMID:24194600
- Ctnna1: (TS22, RNA in situ) PMID:14681479
- Ctnna2: (TS15, immunohistochemistry) PMID:8174789; (TS18, immunohistochemistry) PMID:8174789; 2 more
- Ctnnb1: (TS22, RNA in situ) PMID:14681479
- Ctnnbip1: (TS28, knock-in reporter) PMID:24194600
- Ctps1: (TS22, RNA in situ) PMID:14681479
- Ctps2: (TS22, RNA in situ) PMID:14681479
- Ctso: (TS28, knock-in reporter) PMID:24194600
- Cul4a: (TS28, knock-in reporter) PMID:24194600
- Cux1: (TS22, RNA in situ) PMID:14681479
- Cxcl12: (TS22, RNA in situ) PMID:14681479
- Cyb5d1: (TS28, knock-in reporter) PMID:24194600
- Cyb5d2: (TS28, knock-in reporter) PMID:24194600
- Cyb5r1: (TS22, RNA in situ) PMID:14681479
- Cyb5r3: (TS28, knock-in reporter) PMID:24194600
- Cyc1: (TS22, RNA in situ) PMID:14681479
- Cyfip1: (TS24, RNA in situ) PMID:9756361
- Cyp17a1: (TS16, immunohistochemistry) PMID:7588260
- Cyp2b19: (TS22, RNA in situ) PMID:14681479
- Cyp2c29: (TS22, RNA in situ) PMID:14681479
- Cyp2j6: (TS22, RNA in situ) PMID:14681479
- Cyp3a11: (TS22, RNA in situ) PMID:14681479
- Cyp4f13: (TS22, RNA in situ) PMID:14681479
- Cyp51: (TS22, RNA in situ) PMID:14681479
- D16Ertd472e: (TS22, RNA in situ) PMID:14681479
- Daam2: (TS17, RNA in situ) PMID:15533824; (TS28, knock-in reporter) PMID:24194600; 1 more
- Dab1: (TS22, RNA in situ) PMID:14681479
- Dapk1: (TS28, knock-in reporter) PMID:24194600
- Dars1 (aspartyl-tRNA synthetase 1): (TS22, RNA in situ) PMID:14681479
- Dazap1 (DAZ associated protein 1): (TS22, RNA in situ) PMID:14681479
- Dbh (dopamine beta hydroxylase): (TS22, RNA in situ) PMID:14681479
- Dbn1: (TS28, knock-in reporter) PMID:24194600
- Dbr1 (debranching RNA lariats 1): (TS28, knock-in reporter) PMID:24194600
- Dbt (dihydrolipoamide branched chain transacylase E2): (TS22, RNA in situ) PMID:14681479
- Dcaf10 (DDB1 and CUL4 associated factor 10): (TS28, knock-in reporter) PMID:24194600
- Dclk1: (TS22, RNA in situ) PMID:16869982
- Dclk2 (doublecortin-like kinase 2): (TS22, RNA in situ) PMID:14681479; (TS22, RNA in situ) PMID:16869982
- Dcn: (TS22, RNA in situ) PMID:14681479
- Dcps: (TS28, knock-in reporter) PMID:24194600
- Dctd: (TS22, RNA in situ) PMID:14681479
- Dcx: (TS22, RNA in situ) PMID:16869982
- Ddah2: (TS20, RNA in situ) PMID:19757398; (TS22, RNA in situ) PMID:19757398; 1 more
- Ddc: (TS22, RNA in situ) PMID:14681479
- Ddo: (TS22, RNA in situ) PMID:14681479
- Ddx39a: (TS28, knock-in reporter) PMID:24194600
- Ddx3x (DEAD box helicase 3, X-linked): (TS22, RNA in situ) PMID:14681479
- Ddx5: (TS22, RNA in situ) PMID:14681479
- Degs1: (TS22, RNA in situ) PMID:14681479
- Dennd2d: (TS28, knock-in reporter) PMID:24194600
- Depdc5: (TS28, knock-in reporter) PMID:24194600
- Dgat2: (TS22, RNA in situ) PMID:14681479
- Dgka: (TS22, RNA in situ) PMID:14681479
- Dgkg: (TS22, RNA in situ) PMID:14681479
- Dgkh: (TS22, RNA in situ) PMID:14681479
- Dgkz: (TS22, RNA in situ) PMID:14681479
- Dhcr24: (TS22, RNA in situ) PMID:14681479
- Dhdh: (TS22, RNA in situ) PMID:14681479
- Dhfr: (TS22, RNA in situ) PMID:14681479
- Dhrs3: (TS22, RNA in situ) PMID:14681479
- Dhx29: (TS28, knock-in reporter) PMID:24194600
- Dhx30: (TS28, knock-in reporter) PMID:24194600
- Dhx40: (TS28, knock-in reporter) PMID:24194600
- Dicer1: (TS22, RNA in situ) PMID:14681479; (TS28, knock-in reporter) PMID:24194600
- Dip2a: (TS15, RNA in situ) PMID:12466855; (TS22, RNA in situ) PMID:14681479
- Dkk4: (TS22, RNA in situ) PMID:14681479
- Dlat: (TS22, RNA in situ) PMID:14681479
- Dld (dihydrolipoamide dehydrogenase): (TS22, RNA in situ) PMID:14681479
- Dlk1 (delta like non-canonical Notch ligand 1): (TS22, RNA in situ) PMID:14681479
- Dll1: (TS22, RNA in situ) PMID:14681479
- Dll3: (TS15, RNA in situ) PMID:9272948
